Neuronal cells, Bone
Mus musculus, singleCellBase

Subtypes: Pre-neuronal cells 1; Pre-neuronal cells 2; Pre-neuronal cells 3
Papers: Mouse models of neutropenia reveal progenitor-stage-specific defects
Tissue: Bone

Markers, PMID 32494068 (2):
- Fcgr3 (Fc receptor, IgG, low affinity III)
- Ly6c2 (lymphocyte antigen 6 family memberC2)

Markers, PMID 32494068 (3):
Ly6c2 Itgam Cd177

Markers, PMID 32494068 (5):
- Cd177 (CD177 antigen)
- Fcgr3 (Fc receptor, IgG, low affinity III)
- Itgam (integrin alpha M)
- Ly6c2 (lymphocyte antigen 6 family memberC2)
- Ly6g (lymphocyte antigen 6 family member G)
